Gene set: pds5b
Species: Homo sapiens
Database: Harmonizome dataset GeneRIF Biological Term Annotations
Description: PDS5 cohesin associated factor B. This gene encodes a protein that interacts with the conserved protein complex termed cohesion. The cohesion complex holds together sister chromatids and facilitates accurate chromosome segregation during mitosis and meiosis. This protein is also a negative regulator of cell proliferation and may be a tumor-suppressor gene. [provided by RefSeq, May 2010] (NCBI Entrez Gene Database, 23047)
Set type: biological term
Association: gene-biological term associations from literature-supported statements describing functions of genes
Measurement: association by literature curation

Genes (3):
BRCA2, PDS5B, SGO1
